# translation

Organism: Arabidopsis thaliana
Source: Gene Ontology annotations
Aspect: biological process
Evidence codes: IBA biological aspect of ancestor; IEA electronic annotation; IMP mutant phenotype; ISS sequence or structural similarity; NAS non-traceable author statement; TAS traceable author statement

The cellular metabolic process in which a protein is formed, using the sequence of a mature mRNA or circRNA molecule to specify the sequence of amino acids in a polypeptide chain. Translation is mediated by the ribosome, and begins with the formation of a ternary complex between aminoacylated initiator methionine tRNA, GTP, and initiation factor 2, which subsequently associates with the small subunit of the ribosome and an mRNA or circRNA. Translation ends with the release of a polypeptide chain from the ribosome.

Genes annotated directly (26):
- PPAN (PETER PAN-like protein): acts upstream of or within, IMP PMID:28776932
- RPS13A (ribosomal protein S13A): acts upstream of or within, TAS PMID:10849343 | involved in, IEA
- RPL12-C (ribosomal protein L12-C): acts upstream of or within, TAS PMID:8125949 | involved in, IEA; IBA
- RPS19 (ribosomal protein S19): acts upstream of or within, NAS PMID:8641279 | involved in, IEA
- OVA9 (glutamine-tRNA ligase, putative / glutaminyl-tRNA synthetase, putative / GlnRS): acts upstream of or within, TAS PMID:9746349 | involved in, IEA
- RPL16B (ribosomal protein L16B): acts upstream of or within, TAS PMID:7655508 | involved in, IEA; IBA
- RPL12-B (ribosomal protein L12-B): acts upstream of or within, TAS PMID:8125949 | involved in, IEA; IBA
- AT5G45775 (Ribosomal L5P family protein): acts upstream of or within, TAS PMID:7655508 | involved in, IEA; IBA
- EIF3E (eukaryotic translation initiation factor 3E): acts upstream of or within, IMP PMID:18067529
- AT3G58700 (Ribosomal L5P family protein): acts upstream of or within, TAS PMID:7655508 | involved in, IEA; IBA
- SAC52 (Ribosomal protein L16p/L10e family protein): acts upstream of or within, TAS PMID:18694459 | involved in, IEA; IBA
- ATAB2 (RNA binding protein): acts upstream of or within, IMP PMID:17139246
- PGR3 (proton gradient regulation 3): acts upstream of or within, IMP PMID:30125002
- AT2G07675 (Ribosomal protein S12/S23 family protein): acts upstream of or within, TAS PMID:7916674 | involved in, IEA; IBA
- RPL15 (ribosomal protein L15): acts upstream of or within, TAS PMID:1581570 | involved in, IEA
- LBA1 (RNA helicase): acts upstream of or within, IMP PMID:32665305
- RPS10 (ribosomal protein S10): acts upstream of or within, ISS PMID:7589523 | involved in, IEA
- RPL4 (ribosomal protein L4): acts upstream of or within, TAS PMID:9461586 | involved in, IEA
- RPL16A (ribosomal protein large subunit 16A): acts upstream of or within, TAS PMID:7655508 | involved in, IEA; IBA
- RPS9 (ribosomal protein S9): acts upstream of or within, TAS PMID:10359080 | involved in, IEA
- RPL12-A (ribosomal protein L12-A): acts upstream of or within, TAS PMID:8125949 | involved in, IEA; IBA
- RPL9 (ribosomal protein L9): acts upstream of or within, TAS PMID:1581570 | involved in, IEA; IBA
- AT2G07725 (Ribosomal L5P family protein): acts upstream of or within, TAS PMID:7916674 | involved in, IEA; IBA
- rpl16 (ribosomal protein L16): involved in, IEA | acts upstream of or within, TAS PMID:9327595
- AT5G58620 (zinc finger (CCCH-type) family protein): acts upstream of or within, IMP PMID:31628867
- RPS2: acts upstream of or within, TAS PMID:12369627 | involved in, IEA

Genes annotated directly: involved in, IEA (274):
ABCE1, ABCE2, APG3, AT1G02830, AT1G04480, AT1G07070, AT1G07210, AT1G07830, AT1G08360, AT1G08845, AT1G09590, AT1G09620, AT1G09690, AT1G14205, AT1G15250, AT1G15810, AT1G15930, AT1G16740, AT1G18540, AT1G23410, AT1G24240, AT1G26740, AT1G26880, AT1G27400, AT1G29070,
AT1G29965, AT1G33120, AT1G33850, AT1G34030, AT1G41880, AT1G48830, AT1G52300, AT1G52370, AT1G56045, AT1G57660, AT1G57860, AT1G64510, AT1G64600, AT1G64880, AT1G67430, AT1G68325, AT1G69485, AT1G70600, AT1G74050, AT1G74060, AT1G74270, AT1G77750, AT1G80620, AT2G04390, AT2G04520,
AT2G05220, AT2G05315, AT2G09990, AT2G16930, AT2G18400, AT2G19730, AT2G19740, AT2G19750, AT2G20060, AT2G20450, AT2G25210, AT2G28815, AT2G31610, AT2G32060, AT2G32220, AT2G33370, AT2G34210, AT2G34480, AT2G36170, AT2G37600, AT2G39390, AT2G39590, AT2G40205, AT2G40510, AT2G40590,
AT2G40780, AT2G42710, AT2G43030, AT2G43310, AT2G43460, AT2G47020, AT2G47570, AT3G01790, AT3G01800, AT3G02080, AT3G02190, AT3G02560, AT3G04230, AT3G04920, AT3G05560, AT3G06320, AT3G06680, AT3G06700, AT3G07110, AT3G08520, AT3G09500, AT3G09630, AT3G10090, AT3G10610, AT3G10950,
AT3G11120, AT3G13120, AT3G13882, AT3G14600, AT3G16080, AT3G16780, AT3G17626, AT3G18760, AT3G18880, AT3G20230, AT3G22230, AT3G22450, AT3G23390, AT3G24830, AT3G25660, AT3G26360, AT3G28900, AT3G43980, AT3G44010, AT3G45020, AT3G45030, AT3G47370, AT3G48960, AT3G49080, AT3G49910,
AT3G51190, AT3G53740, AT3G53870, AT3G53890, AT3G55170, AT3G55750, AT3G56020, AT3G56340, AT3G59540, AT3G60245, AT3G60770, AT4G02230, AT4G10450, AT4G11630, AT4G13170, AT4G14320, AT4G15000, AT4G16030, AT4G16720, AT4G17390, AT4G17560, AT4G18100, AT4G23620, AT4G26230, AT4G27090,
AT4G29390, AT4G29410, AT4G30800, AT4G31985, AT4G33865, AT4G36130, AT4G39880, AT5G02450, AT5G02610, AT5G02870, AT5G03850, AT5G04800, AT5G09490, AT5G09500, AT5G09510, AT5G09770, AT5G11750, AT5G15200, AT5G15220, AT5G15520, AT5G16130, AT5G18380, AT5G18790, AT5G19720, AT5G20180,
AT5G20290, AT5G22440, AT5G23535, AT5G23900, AT5G26710, AT5G27700, AT5G27770, AT5G27820, AT5G27850, AT5G28060, AT5G35530, AT5G35680, AT5G39850, AT5G43640, AT5G45590, AT5G46160, AT5G46430, AT5G47190, AT5G48760, AT5G53070, AT5G55140, AT5G56670, AT5G56710, AT5G56940, AT5G59240,
AT5G59850, AT5G61170, AT5G62300, AT5G63070, AT5G63300, AT5G64650, AT5G64670, AT5G65220, AT5G66860, AT5G67510, ATL5, BBC1, EMB1080, emb1129, emb1473, emb2171, EMB2296, emb2386, emb2394, EMB3010, EMB3105, EMB3126, EMB3137, GHS1, GTA2,
HLL, MRPL11, NFD1, P40, PFL, PGY1, PGY2, PRPL28, PRPS20, PSRP3/1, PSRP3/2, PSRP6, RFC3, rpl14, RPL18, rpl20, rpl23, RPL23AA, RPL23AB, RPL27AB, rpl32, rpl33, RPL34, RPL3P, RPL5B,
RPS11-BETA, RPS14, RPS15, RPS15A, rps15ab, RPS15AD, rps15ae, rps16, RPS17, rps18, RPS18C, rps19, rps2, RPS28, rps3, rps4, RPS6, rps8, RPSAb, RRF, SSR16, UBQ1, UBQ5, UBQ6

Genes annotated directly: involved in, IBA (11):
- AT1G07920 (GTP binding Elongation factor Tu family protein)
- AT1G07930 (GTP binding Elongation factor Tu family protein)
- AT1G07940 (GTP binding Elongation factor Tu family protein)
- AT1G18070 (Translation elongation factor EF1A/initiation factor IF2gamma family protein)
- AT1G66530 (Arginyl-tRNA synthetase, class Ic)
- AT2G21290 (30S ribosomal protein S31)
- AT4G09012 (Mitochondrial ribosomal protein L27)
- AT5G60390 (GTP binding Elongation factor Tu family protein)
- emb1027 (Arginyl-tRNA synthetase, class Ic)
- EMB3136 (Ribosomal protein L10 family protein)
- RPS1 (ribosomal protein S1)

Genes annotated directly: involved in, IEA; IBA (58):
- AT1G58684 (Ribosomal protein S5 family protein)
- AT1G58983 (Ribosomal protein S5 family protein)
- AT1G59359 (Ribosomal protein S5 family protein)
- AT1G70190 (ribosomal protein L7/L12 domain-containing protein)
- AT2G03130 (Ribosomal protein L12/ ATP-dependent Clp protease adaptor protein ClpS family protein)
- AT2G07696 (Ribosomal protein S7p/S5e family protein)
- AT2G07715 (Nucleic acid-binding, OB-fold-like protein)
- AT2G17360 (Ribosomal protein S4 (RPS4A) family protein)
- AT2G36160 (Ribosomal protein S11 family protein)
- AT2G37190 (Ribosomal protein L11 family protein)
- AT2G41840 (Ribosomal protein S5 family protein)
- AT2G44065 (Ribosomal protein L2 family)
- AT2G45710 (Zinc-binding ribosomal protein family protein)
- AT3G04840 (Ribosomal protein S3Ae)
- AT3G06040 (Ribosomal protein L12/ ATP-dependent Clp protease adaptor protein ClpS family protein)
- AT3G09680 (Ribosomal protein S12/S23 family protein)
- AT3G11510 (Ribosomal protein S11 family protein)
- AT3G52580 (Ribosomal protein S11 family protein)
- AT3G53430 (Ribosomal protein L11 family protein)
- AT3G54210 (Ribosomal protein L17 family protein)
- AT3G57490 (Ribosomal protein S5 family protein)
- AT3G61111 (Zinc-binding ribosomal protein family protein)
- AT4G01310 (Ribosomal L5P family protein)
- AT4G34670 (Ribosomal protein S3Ae)
- AT4G36420 (Ribosomal protein L12 family protein)
- AT4G37660 (Ribosomal protein L12/ ATP-dependent Clp protease adaptor protein ClpS family protein)
- AT5G02960 (Ribosomal protein S12/S23 family protein)
- AT5G07090 (Ribosomal protein S4 (RPS4A) family protein)
- AT5G27330 (Prefoldin chaperone subunit family protein)
- AT5G47930 (Zinc-binding ribosomal protein family protein)
- AT5G51610 (Ribosomal protein L11 family protein)
- AT5G58420 (Ribosomal protein S4 (RPS4A) family protein)
- AT5G60670 (Ribosomal protein L11 family protein)
- emb2184 (Ribosomal protein L31)
- EMB3113 (Ribosomal protein S5 family protein)
- NFD3 (Ribosomal L18p/L5e family protein)
- PRPL11 (plastid ribosomal protein l11)
- PRPL35 (Ribosomal protein L35)
- RP1
- RPL10B (Ribosomal protein L16p/L10e family protein)
- rpl2 (ribosomal protein L2)
- RPL21C (Ribosomal protein L21)
- rpl22 (ribosomal protein L22)
- RPL24 (Translation protein SH3-like family protein)
- RPL27 (ribosomal protein large subunit 27)
- rpl36 (ribosomal protein L36)
- RPL3B (R-protein L3 B)
- rps11 (ribosomal protein S11)
- rps12 (ribosomal protein S12)
- rps12-A
- rps14
- rps15 (ribosomal protein S15)
- RPS5A (ribosomal protein 5A)
- RPS5B (ribosomal protein 5B)
- rps7 (ribosomal protein S7)
- RS27A (ribosomal protein S27)
- SAG24 (senescence associated gene 24)
- XW6 (Ribosomal protein S5 family protein)

Further genes annotated to more specific terms (245):
AT3G16565, AT5G15610, AT5G06830, eEF-1Bb1, AT1G68420, AT3G30805, AT1G07590, AT1G17960, AT3G08740, AT5G47700, AT1G72090, AT5G24510, URS000044BDB3_3702, AT3G12915, EIF3K, AT1G47278, ATKRS-1, GATB, HCF109, AT5G44320, OVA2, AT1G09640, NS2, AT5G25757, AT2G20710,
AT3G28500, AT4G31180, AT1G11480, AT3G18240, AT5G27470, AT4G30690, AT1G33330, AT5G11900, OVA4, AT4G11175, AT3G09200, AT1G49015, AT1G15480, AT3G24506, AT1G71350, AT5G62030, AT1G72730, SYNC1, PEL1, AT3G11250, AT1G28020, AT4G32915, EIF3B-2, EIF2 ALPHA, AT2G24060,
AT1G66070, AT4G33760, AT1G62850, pde194, EIF2 BETA, AT5G12110, SVR1, CRB, AT4G25890, AT2G35360, AT2G40290, EMB2768, RPL24A, AT3G07920, AT3G23145, CSP41A, AT5G58410, SYCO ARATH, EMB1030, AT3G44590, PSRP5, AT3G02270, EIF2 GAMMA, AT3G11380, AT2G40010,
EIF2, EDD1, PPR596, AT2G27700, SYNC3, ERF1-2, INDH, AT5G40270, EMB2247, AT2G07745, AT5G40040, AT4G37920, TIF3H1, AT1G45332, LSP1, OVA5, AT1G33370, AT2G18720, AT1G70200, AT5G26830, AT4G39520, AT5G10900, AT3G62240, AT2G34985, SRS,
AT3G11350, AT2G45030, URS00006CCCE9_3702, EIF4A1, AT4G13780, EIF3C, AT4G18300, AT1G34360, ALATS, AT5G38640, ELF5A-3, TWN2, AT3G02200, AT1G01100, AT3G56300, AT4G26310, AT1G29870, AT4G38710, AT2G46290, AT3G13440, AT1G72660, AT2G44070, AT3G30770, AT1G48970, NCBP,
AT1G57410, AT1G29880, AT4G20980, AT2G34970, EIF4E, AT5G37475, EIF4B1, EIF4B2, AT4G21705, EMB2761, AT2G33840, PrfB3, AT5G03406, OVA1, AT1G77840, AT4G02820, AT4G01990, TRIP-1, AT1G18130, AT5G01940, AT1G02370, AT2G27720, AT2G18110, AT1G28000, AT4G11120,
AT1G76810, AT5G09450, AT3G07300, AT1G28350, URS0000409697_3702, AT3G60300, AT5G10880, eIF6B, AT5G27460, EIF4A-2, AT1G76720, EIF3G1, emb2726, eIF6A, EIF4G, AT1G54290, AT3G15590, AT1G72340, AT5G54760, RACK1C_AT, AT4G11160, EIF3A, emb1441, eIF4E3, AT5G38830,
AT1G72550, AT3G59650, AT3G58140, AT1G57290, ERF1-3, AT3G02760, PAB2, AT2G27710, HCF244, AT3G04600, AT4G00810, AT1G29550, AT1G56350, AT3G62120, HRS1, AT4G39280, TIF3C2, ELF5A-1, AT5G19510, ERF1-1, PDE338, SCO1, DRG1, AT1G57720, AT1G53880,
AT1G60770, AT4G02930, PAB6, FBR12, AT5G54940, AT3G58390, RACK1B_AT, FUG1, AT5G25754, AT1G76820, AT5G57290, OVA6, eIFiso4G1, AT5G64320, EIF3G2, PAB5, AT4G26870, AT2G07792, PSRP4, TIF3B1, EMB2369, AT4G10320, AT3G46610, eIFiso4G2, AT1G73180,
STV1, NS1, LOS1, HCF173, AT3G47610, RABE1b, AT1G57350, ATARCA, AT4G27130, AT5G01230, AT4G18330, ERS, AT1G36730, AT1G02150, AT2G47090, AT2G17240, AT4G21460, FHIT, AT2G20280, AT1G27160

Identifier: GO:0006412
Synonyms: protein translation
Parent terms: is a macromolecule biosynthetic process; is a protein metabolic process; part of protein biosynthetic process
Child terms with annotated genes: cytoplasmic translation (127); translational initiation (92); translational elongation (58); translational termination (15); tRNA aminoacylation for protein translation (57); mitochondrial translation (42); plastid translation (21); maintenance of translational fidelity (4)
